Organism: Mus musculus
Source: miEAA, NPInter mature

microRNAs (14):
mmu-miR-106a-5p, mmu-miR-106b-3p, mmu-miR-17-3p, mmu-miR-20a-3p, mmu-miR-20b-3p, mmu-miR-291a-3p, mmu-miR-294-3p, mmu-miR-295-3p, mmu-miR-302a-3p, mmu-miR-302b-3p, mmu-miR-302c-3p, mmu-miR-302d-3p, mmu-miR-6383, mmu-miR-93-3p

microRNA set: Ppargc1b
